Transcription factor: ZSCAN22 (zinc finger and SCAN domain containing 22)
Species: Homo sapiens
Database: ChEA3 tissue library, pancreas
Content: genes co-expressed with the factor in samples of this tissue

Co-expressed genes (300):
ERCC4, KIAA0825, BTBD7P1, H2BC26, PGBD4, PPIAL4G, FBXO48, KIAA1210, AICDA, ZNF99, ZNF726, RNASEH2B, MS4A10, SCYL3, CNR2, INTS6, PIAS2, GDPGP1, MKRN9P, RP1-34L19.1, CNDP1, MEIOC, ALG14, RP11-354K4.1, DR1,
TMEM239, CACNG2, KLLN, RP5-994D16.11, BCDIN3D, AC083899.1, MYO3B, ANKUB1, KB-1980E6.2, FANCD2, GPLD1, AC017078.1, SCRG1, TTC39C, TMPRSS11B, IBA57, CFAP53, MIR9-1HG, LILRA5, TERB1, PPIE, TPM4P1, RP11-503N18.5, SPATA6, ZNF284,
AC019097.7, TDRD12, SRGAP2B, GAN, FAM110D, CD3G, ZSWIM1, NIFKP4, ZNF285, TNIP3, BROX, SUZ12P1, RPL21P135, ZNF652, BMS1P8, CCNDBP1, ABC14-864958H18.2, KLHL34, PMS2P5, RHD, RAD51AP1P1, TBR1, AC074141.3, RP11-362F19.2, RPL5P14,
GABBR2, CDKL1, RP1-292B18.1, OFD1P17, PCDHB1, RP1-296G17.3, RP11-494M8.1, AC010733.5, CFAP251, EIF2S2P5, ZNF492, TCP11L1, SYCP3, MYADML, RPS6P21, ARIH1, RPS2P45, RPL7P36, DLX6, ADRB1, RP11-179A10.2, RPL23AP19, RP11-451G4.2, UBTFL11, MKRN5P,
SLC26A4, FAM76A, CRB1, PPIL6, HMGB3P5, ABC7-42418200C9.1, CDIN1, RP11-466F5.9, RPL6P21, RP11-792A8.3, ZNF66, IL5RA, KXD1, MS4A2, TPT1P12, RP11-112N23.1, SULT1A1, EYA1, SDHCP4, SDAD1P2, ZNF688, RP11-531F16.3, CIBAR1P1, LYPD4, TRIM72,
OR7E21P, ZC3H10, CSF2RA, EFR3B, RP11-113I24.1, OTUD4P1, LRRC37A5P, RP11-93O17.2, BAG4, HTATSF1P1, RPS3AP5, SLC35G3, MARVELD2, NPM1P11, PPP1R2B, RP11-383G6.4, RP11-364M6.1, OR7E148P, RP13-93L13.2, SHLD2P1, GCM1, CELF5, MMACHC, OAZ3, NDUFB4P2,
SLC25A48, RP11-462L8.2, LGI1, AC008686.1, PPARA, AC004386.4, RPGRIP1, RP11-66N5.2, DDX6P2, NT5C3AP1, EMX2, GPATCH2, SLC4A1, AC091493.1, MSX1, MTHFD2P1, DCUN1D3, ABHD18, CYCSP35, MYOG, RP11-473P24.2, RP11-628J14.1, RPS20P35, RP13-383K5.4, FGF8,
SCUBE1, ZNF876P, CCDC148, RP11-350G24.2, FARSBP1, YWHAQP7, HMGN1P14, RP5-928E24.4, RP11-382J24.2, RP11-129B9.1, ERVFRD-1, UBTFL9, NPM1P14, MTND4P13, RHOXF2B, LRRC37A, CTD-2062F14.2, RP11-358L22.2, DNAJB5P1, GBP1P1, IFNL3P1, RP11-307L3.2, AC025263.3, GPR85, RP11-329N22.2,
TUBBP2, RPL22P18, CT55, BRD7P1, AK6P2, PPM1N, LARP1BP1, RP11-638L3.4, CTD-2299E8.1, KRTAP5-4, IMPDH1P6, RP11-43P5.1, RPL7AP69, SEC63P2, AC073264.10, VN1R8P, CELF4, MARK2P8, OR7E55P, RP11-159K7.1, RP11-256K7.1, RP11-548N1.1, RPS3AP46, CDY7P, PCNX2,
PSMC1P3, RP11-480O10.2, RPS5P7, DPPA4, TSPY5P, MTATP8P2, RP11-104C4.6, FFAR2, PRAMEF17, OR2H2, GPR83, CD47, RP11-534I8.1, RP11-309P22.1, RP5-964H19.2, RP4-775C13.1, SENP2, RP11-163G10.2, RP11-266E8.2, RPS4XP1, PPP1R12BP1, LLNLF-187D8.1, CPEB1, CTD-3233P19.8, GNAQP1,
UBE2HP1, AC090453.1, RP3-455H14.1, VEZF1P1, ANKRD45, MTND2P40, WBP2NL, ZNF723, RP11-342F17.2, RP6-159A1.2, ZNF72BP, CTAGE12P, RP11-532L16.1, MTND1P14, ZNF736P11Y, CTD-2538A21.1, UBE2NL, RP11-1217F2.22, AC010886.2, OR8B5P, HS3ST3B1, RP11-420K14.1, RP3-341D10.1, PSG2, RP11-21G15.1,
RBM17P4, RP11-119F7.3, RP11-703I16.3, ERHP1, DASS-23B5.1, BCORP1, CDC42SE1, LMO3, SHLD2P2, MTND5P21, CMB9-14B22.1, HNRNPA1P47, ZNF92P2, OR7E35P, AKAP17BP, RP11-114M5.1, SVIL2P, AFMID, GTF2IRD2P1, WNT3, FUCA1P1, AQR, CCNL2P1, YWHAZP3, ENO4
